Transitional cell carcinoma
Homo sapiens, Enrichr library Rare Diseases GeneRIF ARCHS4 Predictions

Set type: genes associated with a disease
Resource: https://www.ncbi.nlm.nih.gov/gene/about-generif

Genes (200):
BLTP2, LRRC59, CXCL3, TRAPPC10, TMEM127, MMP14, PLAUR, SCAF1, SZRD1, NINJ1, ARHGAP31, PIM3, SPHK1, SQOR, TRAF1, ABCD1, ABTB2, MAPKAPK2, GRAMD1A, TNFAIP2, DNM2, IRAK1, SEPTIN9, ATP13A3, SRC,
MYO1E, TMEM63B, CHMP4B, GNB2, MAN2B1, SLC4A2, MAFG, BCL3, MYH9, NDST1, CAPNS1, FAM120A, NACC1, NFKB2, SEC61A1, CEBPB, MMP19, RNF19B, GAK, PPP6R1, LASP1, APH1A, AKT1, NIBAN2, CLCF1,
TPM4, MYOF, CTSZ, SEC16A, MGAT1, CNOT12, CMTR1, AMPD3, KHNYN, NUCB1, TMEM259, ZDHHC5, UPF1, EHD4, OGFR, NOP9, RAB1B, HDLBP, UNC93B1, PI4K2A, LAMP1, GCN1, GANAB, SOCS3, WDR1,
SUPT6H, ANKRD52, SNX9, SBNO2, PML, ERF, RIPK1, CYFIP1, GAA, TICAM1, ZNFX1, HELZ2, VASP, LRP10, SART1, P4HB, ATXN2L, MGAT4B, CHPF2, ABCC1, INTS1, IER3, BAX, IL1B, CAPN1,
CORO1B, ZC3H12A, MYO1C, ICAM1, PRRC2A, ANAPC2, PLCB3, REXO1, SERPINB2, GPR84, U2AF2, ANXA11, AKT1S1, WDR81, HNRNPL, ACTN1, INF2, DOT1L, TNIP1, PCNX3, PPARD, DUSP5, RAB5C, GRN, ERGIC1,
ARHGEF2, ADORA2A, TRIP10, PTBP1, STEAP3, IGF2R, ACIN1, PFKFB3, PPIF, MSC, FLII, EHD1, GATAD2A, CANT1, CALR, FLNA, METRNL, STAT6, MVP, ARHGEF11, MOGS, NCOR2, MYO9B, TBC1D2B, MINK1,
AP5Z1, BCL9L, UBE2Z, TAOK2, TLN1, SMG5, CCDC71, PTPN1, TFE3, NFKB1, RELB, PIEZO1, ITPKC, KDM5C, SRCAP, PHRF1, DRAM1, MAFK, RAB35, RAPGEF1, ELL, HNRNPUL1, PLXNB2, B4GALT5, SDF4,
FURIN, TMBIM1, PI4K2B, ACTN4, MAP2K3, TRIM25, ISY1-RAB43, RRBP1, IRAK2, LMNA, KDM2A, NECTIN2, PLEKHM2, SNX33, GRINA, IL1RN, PNPLA6, ELF4, SPSB1, EIF4G1, FBRS, SLC39A7, INPPL1, FOSL2, NFKBIE
